# methylglyoxal metabolic process

Organism: Mus musculus
Source: Gene Ontology annotations
Aspect: biological process
Evidence codes: IEA electronic annotation; ISO sequence orthology; ISS sequence or structural similarity

The chemical reactions and pathways involving methylglyoxal, CH3-CO-CHO, the aldehyde of pyruvic acid.

Genes annotated directly (2):
- Park7 (Parkinson disease (autosomal recessive, early onset) 7): involved in, ISO
- Glo1 (glyoxalase 1): involved in, ISO; IEA

Shown not to apply (1):
- Park7 : involved in, ISS

Further genes annotated to more specific terms (6):
- Tpi1 (triosephosphate isomerase 1)
- Aldoa (aldolase A, fructose-bisphosphate)
- Haghl (hydroxyacylglutathione hydrolase-like)
- Pnkd (paroxysmal nonkinesiogenic dyskinesia)
- Gatd1 (glutamine amidotransferase like class 1 domain containing 1)
- Hagh (hydroxyacyl glutathione hydrolase)

Identifier: GO:0009438
Synonyms: methylglyoxal metabolism
Parent terms: is a aldehyde metabolic process; is a ketone metabolic process
Child terms with annotated genes: methylglyoxal biosynthetic process (2); methylglyoxal catabolic process (6)
